absent upper incisors
Mus musculus, Mouse Genome Informatics, Mammalian Phenotype annotations of single-gene genotypes

absence of the upper pair of long teeth that are the most anterior and prominent in the jaw

Identifier: MP:0004790
Synonyms: absent maxillary incisors; agenesis of maxillary incisors; agenesis of upper incisors; aplasia of maxillary incisors; aplasia of upper incisors; maxillary incisor agenesis
Parent terms: is a decreased incisor number

Genes whose perturbation gives this phenotype (11):
- Gli2 (GLI-Kruppel family member GLI2): Gli2<tm1Alj>/Gli2<tm1Alj> PMID:9006072
- Morc2a (microrchidia 2A): Morc2a<em1(IMPC)Wtsi>/Morc2a<em1(IMPC)Wtsi>
- It (irregular teeth): It/It<+>
- pc (phocomelic): pc/pc
- Msx1 (msh homeobox 1): Msx1<tm1Rilm>/Msx1<tm1Rilm> PMID:7914451
- B9d2 (B9 protein domain 2): B9d2<tm1a(EUCOMM)Wtsi>/B9d2<tm1a(EUCOMM)Wtsi>
- Tbx1 (T-box 1): Tbx1<tm1Pa>/Tbx1<tm1Pa> PMID:11242110; Tbx1<tm1.1Dsr>/Tbx1<tm1.1Dsr> PMID:22371266
- Lef1 (lymphoid enhancer binding factor 1): Lef1<tm1Rug>/Lef1<tm1Rug> PMID:7958926
- Disp1 (dispatched RND transporter family member 1): Disp1<tm1Amc>/Disp1<tm1Amc> PMID:15269168; Disp1<icb>/Disp1<tm1Amc> PMID:15269168
- Bmp7 (bone morphogenetic protein 7): Bmp7<tm1.2Dgra>/Bmp7<tm1.2Dgra> PMID:19127565
- Cdon (cell adhesion associated, oncogene regulated): Cdon<tm1Rsk>/Cdon<tm1Rsk> PMID:12620190; Cdon<tm2Rsk>/Cdon<tm2Rsk> PMID:12620190
